Organism: Homo sapiens
Source: Harmonizome dataset NURSA Protein Complexes
Set type: protein complex
Association: protein-protein complex associations by identification of protein in complex recovered using IP-MS
Measurement: protein complex by immuno-precipitation followed by mass spectrometry

Genes (93):
SEPTIN9, TUBB, TUBB6, MAP4, SCRIB, VIM, DSP, TUBB2A, TUBA4A, HSPA1B, ARHGEF12, CLASP2, ZBTB35, RPLP0, EPM2A, EIF2S1, BRCC3, HSPB1, MAP7, TUBB3, C4B, ACTC1, DRG1, HSPA5, GAPDH,
SEPTIN2, LRRFIP1, MATR3, TRIM21, GZMA, FHL3, CAPRIN1, ARHGEF7, KRIT1, DDX39A, IQGAP1, HNRNPU, PAK2, TUBA1B, SYNCRIP, HSP90AB1, LARS1, ACTB, POLR1F, TMPO, EEF1A2, TUBB4B, UBAP2L, DCD, LMNA,
HSP90AA1, PAK1, PFKP, RUVBL2, TRIM25, HSPA2, TUBA3E, IGFBP3, DIAPH3, TUBA1C, ACTG2, CNNM3, GIT2, CKAP5, HSPA6, CDSN, MARS1, BABAM1, TTN, PRDX1, CSNK1A1, KIF11, PCNT, BABAM2, SQSTM1,
SORBS2, HRNR, CLASP1, SEPTIN7, PAK3, IARS1, SERBP1, RPS27A, ARHGEF11, GIT1, ARHGEF6, PCBP2, TOP2A, EEF1A1, HSPA8, ABRAXAS2, PCBP1, EPRS1

Gene set: BL7841 (ARHGEF12)
